Kinase: NEK8 (NIMA related kinase 8)
Species: Homo sapiens
Database: KEA3, STRING.bind library
Content: physical partners from STRING

Interacting proteins (6):
- ANKS3 (ankyrin repeat and sterile alpha motif domain containing 3)
- ANKS6 (ankyrin repeat and sterile alpha motif domain containing 6)
- NEK6 (NIMA related kinase 6)
- NEK7 (NIMA related kinase 7)
- NEK9 (NIMA related kinase 9)
- PKD2 (polycystin 2, transient receptor potential cation channel)
